Factor: KMT2A (lysine methyltransferase 2A)
Organism: Homo sapiens
Source: GTRD 20.06 (part 7 of 11)
Method: at least one ChIP-seq meta-cluster of the factor in the promoter, -1000 to +100 bp from the transcription start site

Bound genes, continued:
FGF16 FGF17 FGF18 FGF19 FGF2 FGF20 FGF21 FGF22 FGF4 FGF5 FGF7 FGF8 FGF9 FGFBP2 FGFBP3 FGFBP3-AS1 FGFR1 FGFR1OP2 FGFR2 FGFR3 FGFR3P4 FGFR4 FGFRL1 FGGY FGL1
FGL2 FGR FH FHAD1 FHDC1 FHIP1A FHIP1A-DT FHIP1B FHIP2A FHIP2B FHIT FHL1 FHL1P1 FHL2 FHL3 FHOD1 FHOD3 FIBCD1 FIBIN FIBP FICD FIG4 FIGN FIGNL1 FIGNL2-DT
FILIP1 FILIP1L FIP1L1 FIRRE FIRRM FIS1 FITM1 FITM2 FIZ1 FJX1 FKBP10 FKBP11 FKBP14 FKBP15 FKBP1A FKBP1B FKBP1C FKBP2 FKBP3 FKBP4 FKBP4P6 FKBP5 FKBP6 FKBP7 FKBP8
FKBP9 FKBPL FKRP FKTN FKTN-AS1 FLAD1 FLCN FLG-AS1 FLI1 FLII FLJ12825 FLJ13224 FLJ16779 FLJ20712 FLJ30679 FLJ33534 FLJ38576 FLJ40194 FLJ46284 FLNA FLNB FLNC FLNC-AS1 FLOT1 FLOT2
FLRT1 FLRT2 FLRT2-AS1 FLRT3 FLT1 FLT3 FLT3LG FLT4 FLVCR1 FLVCR1-DT FLVCR2 FLYWCH1 FLYWCH1-AS1 FLYWCH1P1 FLYWCH2 FMC1 FMC1-LUC7L2 FMN1 FMN2 FMNL1 FMNL1-AS1 FMNL2 FMNL3 FMO1 FMO4
FMO5 FMO9P FMR1 FMR1-AS1 FMR1NB FN1 FN3K FN3KRP FNBP1 FNBP1L FNBP4 FNDC1 FNDC1-AS1 FNDC10 FNDC11 FNDC3A FNDC3B FNDC4 FNDC5 FNDC7 FNIP1 FNIP2 FNTA FNTB FO393419.2
FO704657.1 FOCAD FOCAD-AS1 FOLH1 FOLR1 FOLR1-AS1 FOLR2 FOLR3 FOLR3P1 FOS FOSB FOSL1 FOSL2 FOSL2-AS1 FOXA1 FOXA2 FOXA3 FOXB1 FOXB2 FOXC1 FOXC2 FOXD1 FOXD2-AS1 FOXD3 FOXD3-AS1
FOXD4L1 FOXE1 FOXF1 FOXF2 FOXF2-DT FOXG1 FOXH1 FOXI1 FOXI2 FOXI3 FOXJ1 FOXJ2 FOXJ3 FOXK1 FOXK2 FOXL1 FOXL2 FOXL2NB FOXM1 FOXN1 FOXN2 FOXN3 FOXN3-AS1 FOXN3-AS2 FOXN3P1
FOXN4 FOXO1 FOXO1B FOXO3 FOXO3B FOXO4 FOXO6-AS1 FOXP1 FOXP2 FOXP4 FOXP4-AS1 FOXR1 FOXRED1 FOXRED2 FOXS1 FP325332.1 FP565171.1 FPGS FPGT FPGT-TNNI3K FPR1 FPR2 FRA10AC1 FRAS1 FRAT1
FRAT2 FREM1 FREM2 FREM3 FREY1 FRG1 FRG1-DT FRG1BP FRG1CP FRG1FP FRG1HP FRG1JP FRG2KP FRMD1 FRMD3 FRMD3-AS1 FRMD4A FRMD4B FRMD5 FRMD6 FRMD6-AS1 FRMD7 FRMD8 FRMPD1 FRMPD2
FRMPD4 FRRS1 FRRS1L FRS2 FRS3 FRY FRYL FRZB FSAF1 FSBP FSCN1 FSCN2 FSCN3 FSD1 FSD1L FSD2 FSIP1 FSIP2 FST FSTL1 FSTL3 FSTL4 FSTL5 FTCD FTCDNL1
FTH1 FTH1P10 FTH1P2 FTH1P22 FTH1P6 FTHL17 FTHL18P FTL FTLP16 FTLP18 FTLP8 FTMT FTO FTSJ1 FTSJ3 FTX FUBP1 FUBP3 FUCA1 FUCA2 FUNDC1 FUNDC2 FUOM FURIN FUS
FUT1 FUT2 FUT3 FUT4 FUT6 FUT7 FUT8 FUT9 FUZ FXN FXNP2 FXR1 FXR2 FXYD1 FXYD2 FXYD3 FXYD4 FXYD5 FXYD6 FXYD6-AS1 FXYD6-FXYD2 FXYD7 FYB1 FYB2 FYCO1
FYN FYRD1 FYTTD1 FZD1 FZD10 FZD10-AS1 FZD2 FZD3 FZD4 FZD4-DT FZD5 FZD6 FZD7 FZD8 FZD9 FZR1 G0S2 G2E3 G2E3-AS1 G3BP1 G3BP2 G6PC1 G6PC3 G6PD GAA
GAB1 GAB2 GAB3 GAB4 GABARAP GABARAPL1 GABARAPL2 GABARAPL3 GABBR1 GABBR2 GABPA GABPB1 GABPB2 GABRA2 GABRA4 GABRA5 GABRA6 GABRB1 GABRB2 GABRB3 GABRD GABRE GABRG3 GABRQ GABRR1
GABRR2 GACAT2 GACAT3 GAD1 GAD2 GADD45A GADD45B GADD45G GADD45GIP1 GADL1 GAK GAL GAL3ST1 GAL3ST2 GAL3ST3 GAL3ST4 GALC GALE GALK1 GALK2 GALM GALNS GALNT1 GALNT10 GALNT11
GALNT12 GALNT13 GALNT14 GALNT15 GALNT16 GALNT17 GALNT18 GALNT2 GALNT3 GALNT4 GALNT6 GALNT7 GALNT7-DT GALNT9 GALNTL5 GALNTL6 GALP GALR1 GALR2 GALR3 GALT GAMT GAN GANAB GANC
GAP43 GAPDH GAPDHP22 GAPDHP58 GAPT GAPVD1 GAR1 GAR1-DT GAREM1 GAREM2 GARIN1B GARIN2 GARIN5A GARIN5B GARNL3 GARRE1 GARS1 GART GAS1 GAS1RR GAS2 GAS2L1 GAS2L1P2 GAS2L2 GAS2L3
GAS5 GAS6 GAS6-DT GAS7 GASK1A GASK1B GASK1B-AS1 GATA1 GATA2 GATA3 GATA3-AS1 GATA4 GATA5 GATA6 GATA6-AS1 GATAD1 GATAD2A GATAD2B GATB GATC GATD1 GATD1-DT GATM GBA1 GBA1LP
GBA2 GBE1 GBF1 GBGT1 GBP1 GBP1P1 GBP2 GBP3 GBP5 GBX1 GBX2 GBX2-AS1 GCA GCAT GCATP1 GCAWKR GCC1 GCC2 GCC2-AS1 GCDH GCFC2 GCGR GCH1 GCHFR GCK
GCLC GCLM GCM2 GCN1 GCNA GCNT1 GCNT2 GCNT2P1 GCOM1 GCSAM GCSAML GCSH GCSHP2 GCSHP5 GCSIR GDA GDAP1 GDAP1L1 GDAP2 GDE1 GDF1 GDF10 GDF11 GDF15 GDF2
GDF5 GDF6 GDF7 GDF9 GDI1 GDI2 GDNF GDPD1 GDPD2 GDPD3 GDPD4 GDPD5 GDPGP1 GEM GEMIN2 GEMIN4 GEMIN5 GEMIN6 GEMIN7 GEMIN8 GEN1 GET1 GET3 GET4 GFAP
GFER GFI1 GFI1B GFM1 GFM2 GFOD1 GFOD2 GFOD3P GFPT1 GFPT2 GFRA1 GFRA2 GFRA3 GFRA4 GFUS GFY GGA1 GGA2 GGA3 GGACT GGCT GGCTP1 GGCX GGH GGN
GGNBP2 GGPS1 GGT1 GGT5 GGT6 GGT7 GGTA1 GGTLC1 GH1 GHDC GHET1 GHITM GHR GHRHR GHRL GHRLOS GHSR GID4 GID8 GIGYF1 GIGYF2 GIHCG GIMAP1 GIMAP1-GIMAP5 GIMAP2
GIMAP4 GIMAP5 GIMAP6 GIMAP7 GIMAP8 GIN1 GINM1 GINS1 GINS2 GINS3 GINS4 GIPC1 GIPC2 GIPC3 GIPR GIRGL GIT1 GIT2 GJA3 GJA4 GJA5 GJB1 GJB2 GJB3 GJB5
GJB6 GJC1 GJC3 GJD2 GJD2-DT GJD3 GJD4-AS1 GK GK2 GK3 GK5 GKAP1 GKN2 GLA GLB1 GLB1L GLB1L2 GLB1L3 GLCCI1 GLCE GLDC GLDN GLE1 GLG1 GLI1
GLI2 GLI3 GLI4 GLIDR GLIPR1 GLIPR1L1 GLIPR1L2 GLIPR2 GLIS1 GLIS2 GLIS2-AS1 GLIS3 GLIS3-AS1 GLMN GLMP GLO1 GLOD4 GLP1R GLP2R GLRA1 GLRB GLRX GLRX2 GLRX3 GLRX5
GLRX5P3 GLS GLS2 GLT1D1 GLT8D1 GLT8D2 GLTC1 GLTP GLTPD2 GLUD1 GLUD1P2 GLUD1P3 GLUL GLULP4 GLYATL1 GLYATL1-AS1 GLYATL2 GLYCTK GLYR1 GM2A GMCL1 GMCL2 GMDS GMDS-DT GMEB1
GMEB2 GMFB GMFG GMIP GML GMNC GMNN GMPPA GMPPB GMPR GMPR2 GMPS GMPSP1 GNA11 GNA12 GNA13 GNA14 GNA15 GNA15-DT GNAI1 GNAI2 GNAI3 GNAL GNAO1 GNAO1-DT
GNAQ GNAS GNAS-AS1 GNAT1 GNAT2 GNAZ GNB1 GNB1-DT GNB1L GNB2 GNB3 GNB4 GNB5 GNE GNG10 GNG11 GNG12 GNG12-AS1 GNG13 GNG2 GNG3 GNG4 GNG5 GNG5B GNG7
GNG8 GNGT1 GNGT2 GNL1 GNL2 GNL3 GNL3L GNL3LP1 GNLY GNMT GNPAT GNPDA1 GNPDA2 GNPNAT1 GNPTAB GNPTG GNRH2 GNRHR2 GNS GOLGA1 GOLGA2 GOLGA2P5 GOLGA2P9 GOLGA3 GOLGA4
GOLGA4-AS1 GOLGA5 GOLGA6L2 GOLGA6L7 GOLGA7 GOLGA7B GOLGA7B-DT GOLGA8A GOLGA8B GOLGA8M GOLGA8N GOLGB1 GOLIM4 GOLM1 GOLM2 GOLPH3 GOLPH3L GOLT1A GOLT1B GON4L GON7 GOPC GORAB GORAB-AS1 GORASP1
GORASP2 GOSR1 GOSR2 GOT1 GOT1-DT GOT1L1 GOT2 GOT2P3 GOT2P7 GP1BB GP6 GPA33 GPAA1 GPALPP1 GPAM GPANK1 GPAT3 GPAT4 GPATCH1 GPATCH11 GPATCH2 GPATCH2L GPATCH3 GPATCH4 GPATCH8
GPBAR1 GPBP1 GPBP1L1 GPC1 GPC1-AS1 GPC2 GPC3 GPC4 GPC5 GPC6 GPCPD1 GPD1 GPD1L GPD2 GPER1 GPHA2 GPHB5 GPHN GPHRA GPHRB GPI GPIHBP1 GPKOW GPLD1 GPM6A
GPM6B GPN1 GPN2 GPN3 GPNMB GPR101 GPR107 GPR108 GPR12 GPR132 GPR137 GPR137B GPR137C GPR139 GPR141 GPR143 GPR146 GPR148 GPR149 GPR150 GPR153 GPR155 GPR156 GPR157 GPR158
GPR158-AS1 GPR160 GPR161 GPR162 GPR166P GPR17 GPR171 GPR173 GPR176 GPR176-DT GPR179 GPR18 GPR180 GPR183 GPR19 GPR199P GPR20 GPR25 GPR27 GPR3 GPR33 GPR34 GPR35 GPR37 GPR37L1
GPR39 GPR4 GPR50-AS1 GPR55 GPR6 GPR62 GPR63 GPR65 GPR68 GPR75 GPR75-ASB3 GPR78 GPR82 GPR83 GPR84 GPR85 GPR89P GPRACR GPRASP1 GPRASP2 GPRASP3 GPRC5A GPRC5B GPRC5C GPRC5D-AS1
GPRIN1 GPRIN2 GPRIN3 GPS1 GPS2 GPS2P2 GPSM1 GPSM2 GPSM3 GPT GPT2 GPX1 GPX2 GPX3 GPX4 GPX5 GPX7 GPX8 GRAMD1A GRAMD1B GRAMD1C GRAMD2A GRAMD2B GRAMD4 GRAP
GRAP2 GRASLND GRB10 GRB14 GRB2 GRB7 GREB1 GREB1L GREB1L-DT GREM1 GREM1-AS1 GREM2 GREP1 GRHL1 GRHL2 GRHL2-DT GRHL3 GRHPR GRIA2 GRIA4 GRID1 GRID2 GRID2IP GRIFIN GRIK1-AS3
GRIK3 GRIK4 GRIK5 GRIN1 GRIN2A GRIN2B GRIN2C GRIN2D GRIN3A GRIN3B GRINA GRIP1 GRIP2 GRIPAP1 GRK1 GRK2 GRK3 GRK3-AS1 GRK4 GRK5 GRK5-AS1 GRK6 GRM1 GRM2 GRM3
GRM4 GRM5 GRM6 GRM7 GRM7-AS3 GRM8 GRN GRP GRPEL1 GRPEL2 GRSF1 GRTP1 GRTP1-AS1 GRWD1 GS1-24F4.2 GSAP GSC2 GSDMA GSDMB GSDMC GSDMD GSDME GSE1 GSE1-AS1 GSEC
GSG1L GSG1L2 GSK3A GSK3B GSK3B-DT GSKIP GSN GSN-AS1 GSPT1 GSPT2 GSR GSS GSTA4 GSTCD GSTK1 GSTM1 GSTM2 GSTM3 GSTM4 GSTM5 GSTO1 GSTO2 GSTO3P GSTP1 GSTT4
GSTZ1 GSX1 GSX2 GTF2A1 GTF2A1-AS1 GTF2A1L GTF2A2 GTF2B GTF2E1 GTF2E2 GTF2F1 GTF2F2 GTF2F2P2 GTF2H1 GTF2H2C GTF2H3 GTF2H4 GTF2H5 GTF2I GTF2I-AS1 GTF2IP1 GTF2IP12 GTF2IP4 GTF2IRD1 GTF2IRD1P1
GTF2IRD2B GTF3A GTF3AP2 GTF3C1 GTF3C2 GTF3C2-AS2 GTF3C3 GTF3C4 GTF3C5 GTF3C6 GTPBP1 GTPBP2 GTPBP3 GTPBP4 GTPBP6 GTPBP8 GTSE1 GTSE1-DT GTSF1 GUCA1A GUCA1B GUCA2B GUCD1 GUCY1A1 GUCY1A2
GUCY1B1 GUCY1B2 GUCY2C GUCY2D GUF1 GUK1 GULP1 GUSB GUSBP1 GUSBP11 GUSBP12 GUSBP2 GUSBP5 GVINP1 GVQW3 GXYLT1 GXYLT1P5 GXYLT1P6 GXYLT1P7 GXYLT2 GYG1 GYG1P1 GYG2 GYPA GYPB
GYPC GYPE GYS1 GZF1 GZMA GZMB GZMK GZMM GZMOP H1-0 H1-1 H1-10 H1-2 H1-3 H1-4 H1-5 H1-6 H1-8 H1-9P H2AC10P H2AC11 H2AC12 H2AC13 H2AC14 H2AC15
H2AC16 H2AC17 H2AC20 H2AC21 H2AC25 H2AC2P H2AC4 H2AC6 H2AC7 H2AC8 H2AC9P H2AJ H2AL3 H2AP H2AX H2AZ1 H2AZ2 H2AZ2-DT H2BC10 H2BC11 H2BC12 H2BC13 H2BC14 H2BC15 H2BC16P
H2BC17 H2BC18 H2BC20P H2BC21 H2BC26 H2BC27P H2BC2P H2BC3 H2BC4 H2BC5 H2BC6 H2BC7 H2BC8 H2BC9 H2BP1 H2BW1 H2BW2 H3-3A H3-3B H3-4 H3-7 H3C1 H3C10 H3C11 H3C12
H3C13 H3C4 H3C5P H3C6 H3C7 H3C8 H3C9P H3P11 H3P13 H3P18 H3P19 H3P20 H3P29 H3P30 H3P33 H3P36 H3P42 H3P43 H3Y1 H3Y2 H4C1 H4C11 H4C12 H4C13 H4C16
H4C2 H4C3 H4C4 H4C5 H4C6 H4C7 H4C8 H6PD HAAO HABP4 HACD1 HACD2 HACD3 HACD4 HACE1 HACL1 HACL2 HADH HADHA HADHB HADHBP1 HAGH HAGHL HAGLR HAL
HAMP HAND2 HAND2-AS1 HAP1 HAPLN1 HAPLN2 HAPLN3 HAPLN4 HAPSTR1 HAPSTR2 HAR1B HARBI1 HARS1 HARS2 HAS1 HAS2-AS1 HAS3 HASPIN HAT1 HAUS1 HAUS2 HAUS3 HAUS4 HAUS5 HAUS5-DT
HAUS6 HAUS7 HAUS8 HAVCR1 HAVCR2 HAX1 HBA1 HBAP1 HBB HBD HBEGF HBG1 HBM HBP1 HBQ1 HBS1L HBZ HBZP1 HCAR1 HCAR2 HCAR3 HCCS HCCS-DT HCFC1 HCFC1-AS1
HCFC1R1 HCFC2 HCG11 HCG15 HCG18 HCG20 HCG22 HCG25 HCG27 HCG4P8 HCG9 HCK HCLS1 HCN1 HCN2 HCN3 HCP5 HCRTR1 HDAC1 HDAC10 HDAC11 HDAC11-AS1 HDAC2 HDAC3 HDAC4
HDAC4-AS1 HDAC5 HDAC6 HDAC7 HDAC8 HDAC9 HDC HDDC2 HDDC3 HDGF HDGFL1 HDGFL2 HDGFL3 HDHD2 HDHD3 HDHD5 HDHD5-AS1 HDIP1 HDLBP HDX HEATR1 HEATR3 HEATR4 HEATR5A HEATR5A-DT
HEATR5B HEATR6 HEBP1 HEBP2 HECA HECTD1 HECTD2 HECTD3 HECTD4 HECW1 HECW1-IT1 HECW2 HEG1 HEIH HELB HELLS HELQ HELT HELZ HELZ2 HEMGN HEMK1 HEMK2 HENMT1 HEPACAM
HEPACAM2 HEPN1 HERC1 HERC2 HERC2P2 HERC2P9 HERC3 HERC4 HERC5 HERC6 HERPUD1 HERPUD2 HERPUD2-AS1 HES1 HES2 HES3 HES4 HES5 HES6 HES7 HESX1 HEXA HEXA-AS1 HEXB HEXD
HEXIM1 HEXIM2 HEXIM2-AS2 HEY1 HEY2 HEY2-AS1 HEYL HFE HFM1 HGD HGF HGFAC HGH1 HGS HGSNAT HHAT HHATL HHATL-AS1 HHEX HHIP HHIP-AS1 HHIPL1 HHIPL2 HHLA2 HIBADH
HIBCH HIC1 HID1 HIF1A HIF1A-AS3 HIF1AN HIF3A HIGD1A HIGD1AP8 HIGD1B HIGD2A HIGD2B HIKESHI HILPDA HILPDA-AS1 HINFP HINT1 HINT2 HINT3 HIP1 HIP1R HIPK1 HIPK1-AS1 HIPK2 HIPK3
HIPK4 HIRA HIRIP3 HISLA HIST1H3B HIST1H3C HIST2H2AA3 HIST2H2AA4 HIST2H2BB HIST2H3PS2 HIVEP1 HIVEP2 HIVEP3 HJURP HJV HK1 HK2 HK2-DT HK3 HLA-A HLA-B HLA-C HLA-DMA HLA-DMB HLA-DOA
HLA-DPA1 HLA-DPB1 HLA-DQA1 HLA-DQB1 HLA-DQB1-AS1 HLA-DRA HLA-DRB1 HLA-DRB5 HLA-E HLA-F HLA-F-AS1 HLA-H HLA-J HLA-K HLA-L HLA-V HLA-Z HLCS HLCS-AS1 HLF HLTF HLTF-AS1 HLX HLX-AS1 HM13
HM13-AS1 HM13-IT1 HMBOX1 HMBS HMCES HMCN1 HMCN2 HMG20A HMG20B HMGA1 HMGA2 HMGA2-AS1 HMGB1 HMGB1P11 HMGB2 HMGB3 HMGB3P22 HMGB3P27 HMGB3P29 HMGB3P4 HMGB3P6 HMGB4 HMGCL HMGCLL1 HMGCR
HMGCS1 HMGCS1P1 HMGCS2 HMGN1 HMGN1P15 HMGN1P16 HMGN1P17 HMGN1P31 HMGN1P32 HMGN1P8 HMGN1P9 HMGN2 HMGN2P22 HMGN3 HMGN3-AS1 HMGN4 HMGN5 HMGXB3 HMGXB4 HMMR HMOX1 HMOX2 HMSD HMX2 HMX3
HNF1A HNF1A-AS1 HNF1B HNF4A HNF4G HNMT HNRNPA0 HNRNPA1 HNRNPA1P49 HNRNPA2B1 HNRNPA3 HNRNPA3P10 HNRNPA3P12 HNRNPA3P16 HNRNPA3P3 HNRNPA3P9 HNRNPAB HNRNPC HNRNPD HNRNPDL HNRNPF HNRNPH1 HNRNPH2 HNRNPH3 HNRNPK
HNRNPKP3 HNRNPL HNRNPLL HNRNPM HNRNPR HNRNPU HNRNPUL1 HNRNPUL2 HNRNPUL2-BSCL2 HOGA1 HOMER1 HOMER2 HOMER3 HOMEZ HOOK1 HOOK2 HOOK3 HOPX HORMAD1 HORMAD2 HORMAD2-AS1 HOTAIR HOTAIRM1 HOXA-AS3 HOXA1
HOXA10 HOXA10-AS HOXA10-HOXA9 HOXA11 HOXA11-AS HOXA13 HOXA2 HOXA3 HOXA4 HOXA5 HOXA6 HOXA7 HOXA9 HOXB-AS1 HOXB-AS3 HOXB13 HOXB2 HOXB3 HOXB4 HOXB5 HOXB6 HOXB7 HOXB8 HOXB9 HOXC-AS1
HOXC-AS2 HOXC10 HOXC12 HOXC13 HOXC13-AS HOXC4 HOXC5 HOXC6 HOXC8 HOXC9 HOXD1 HOXD10 HOXD11 HOXD13 HOXD3 HOXD8 HOXD9 HP HP1BP3 HPCA HPCAL1 HPCAL4 HPD HPDL HPF1
HPGD HPGDS HPN HPN-AS1 HPRT1 HPS1 HPS3 HPS4 HPS5 HPS6 HPSE HPSE2 HPX HR HRAS HRC HRCT1 HRH1 HRH2 HRH3 HRH4 HRK HROB HS1BP3 HS1BP3-IT1
HS2ST1 HS3ST1 HS3ST2 HS3ST3A1 HS3ST3B1 HS3ST4 HS3ST5 HS6ST1 HS6ST2 HS6ST3 hsa-mir-423 HSBP1 HSBP1L1 HSCB HSD11B1 HSD11B1-AS1 HSD11B1L HSD11B2 HSD17B1 HSD17B1-AS1 HSD17B10 HSD17B11 HSD17B12 HSD17B14 HSD17B1P1
HSD17B3 HSD17B4 HSD17B6 HSD17B7 HSD17B7P2 HSD17B8 HSD3B7 HSD52 HSDL1 HSDL2 HSF1 HSF2 HSF2BP HSF4 HSF5 HSH2D HSP90AA1 HSP90AB1 HSP90AB3P HSP90B1 HSP90B2P HSPA12A HSPA12A-AS1 HSPA12B HSPA13
HSPA14 HSPA1A HSPA1B HSPA1L HSPA2 HSPA2-AS1 HSPA4 HSPA4L HSPA5 HSPA5-DT HSPA5P1 HSPA6 HSPA7 HSPA8 HSPA8P15 HSPA9 HSPB1 HSPB2 HSPB2-C11orf52 HSPB3 HSPB6 HSPB7 HSPB8 HSPB9 HSPBAP1
HSPBP1 HSPD1 HSPE1 HSPE1-MOB4 HSPE1P22 HSPG2 HSPH1 HTATIP2 HTATSF1 HTD2 HTR1A HTR1B HTR1E HTR2A HTR2B HTR3A HTR4 HTR5A HTR5BP HTR6 HTR7 HTR7P1 HTRA1 HTRA2 HTRA3
HTT HTT-AS HUNK HUS1 HUWE1 HVCN1 HYAL1 HYAL2 HYAL3 HYCC1 HYCC2 HYDIN HYI HYI-AS1 HYKK HYLS1 HYMAI HYOU1 HYPK IAH1 IARS1 IARS2 IBA57 IBA57-DT IBSP
IBTK ICA1 ICA1L ICAM1 ICAM2 ICAM3 ICAM4 ICAM4-AS1 ICAM5 ICE1 ICE2 ICMT ICMT-DT ID1 ID2 ID2-AS1 ID3 ID4 IDE IDH1 IDH1-AS1 IDH2 IDH3A IDH3B IDH3G
IDI1 IDI2 IDI2-AS1 IDNK IDO1 IDS IDUA IER2 IER3 IER3IP1 IER5 IER5L IFFO1 IFFO2 IFI16 IFI27 IFI27L1 IFI27L2 IFI30 IFI35 IFI44 IFI6 IFIH1 IFIT1 IFIT1B
IFIT2 IFIT3 IFIT5 IFITM1 IFITM10 IFITM2 IFITM3 IFITM3P2 IFITM5 IFNA14 IFNA2 IFNAR1 IFNAR2 IFNAR2-IL10RB IFNB1 IFNG IFNG-AS1 IFNGR1 IFNGR2 IFNL1 IFNL4P1 IFNLR1 IFRD1 IFRD2 IFT122
IFT140 IFT172 IFT20 IFT22 IFT25 IFT27 IFT38 IFT43 IFT46 IFT52 IFT54 IFT56 IFT57 IFT70A IFT70B IFT74 IFT74-AS1 IFT80 IFT81 IFT88 IFTAP IGBP1 IGDCC3 IGDCC4 IGF1
IGF1R IGF2 IGF2-AS IGF2BP1 IGF2BP2 IGF2BP2-AS1 IGF2BP3 IGF2R IGFALS IGFBP2 IGFBP3 IGFBP4 IGFBP6 IGFBP7 IGFBP7-AS1 IGFBPL1 IGFL1P2 IGFL2 IGFL3 IGFL4 IGFLR1 IGFN1 IGHA2 IGHD IGHD1-1
IGHD1-20 IGHD1-26 IGHD1-7 IGHD2-2 IGHD2-8 IGHD3-10 IGHD3-3 IGHD3-9 IGHD4-11 IGHD4-17 IGHD4-23 IGHD4-4 IGHD5-24 IGHD6-19 IGHD6-6 IGHD7-27 IGHE IGHEP2 IGHJ1 IGHJ1P IGHJ2 IGHJ3P IGHJ5 IGHJ6 IGHM
IGHMBP2 IGHV1-17 IGHV1-2 IGHV1-24 IGHV1-3 IGHV1-45 IGHV1-67 IGHV1-69D IGHV1OR15-9 IGHV2-26 IGHV3-13 IGHV3-29 IGHV3-33-2 IGHV3-37 IGHV3-48 IGHV3-53 IGHV3-57 IGHV3-63 IGHV3-64 IGHV3-65 IGHV3-71 IGHV3-72 IGHV3-75 IGHV3-76 IGHV4-34
IGHV4-39 IGHV4-55 IGHV5-78 IGHV6-1 IGHV7-34-1 IGHV7-56 IGHV7-81 IGHVII-22-1 IGHVII-28-1 IGHVII-30-1 IGHVII-43-1 IGHVII-44-2 IGHVII-49-1 IGHVII-51-2 IGHVII-53-1 IGHVII-60-1 IGHVIII-38-1 IGHVIII-76-1 IGHVIII-82 IGKC IGKV1-27 IGKV1-33 IGKV1-8 IGKV1D-43 IGKV1D-8
IGKV2-10 IGKV2-18 IGKV2-24 IGKV2-29 IGKV2-30 IGKV2D-18 IGKV2D-24 IGKV2D-30 IGKV2D-40 IGKV3-15 IGKV3-20 IGKV3-7 IGKV3D-11 IGKV3D-20 IGKV3D-7 IGKV4-1 IGKV6D-41 IGLC4 IGLC5 IGLC6 IGLJ5 IGLJ7 IGLL1 IGLL5 IGLV1-36
IGLV1-40 IGLV1-41 IGLV1-44 IGLV1-47 IGLV1-51 IGLV11-55 IGLV2-11 IGLV2-18 IGLV2-28 IGLV2-33 IGLV2-8 IGLV3-10 IGLV3-12 IGLV3-15 IGLV3-16 IGLV3-19 IGLV3-21 IGLV3-22 IGLV3-25 IGLV3-27 IGLV3-6 IGLV3-7 IGLV3-9 IGLV4-3 IGLV4-60
IGLV4-69 IGLV5-45 IGLV6-57 IGLV7-43 IGLV7-46 IGLV8-61 IGLV9-49 IGLVI-42 IGLVI-68 IGLVI-70 IGLVV-58 IGLVV-66 IGLVVII-41-1 IGSF11 IGSF21 IGSF22 IGSF23 IGSF3 IGSF5 IGSF6 IGSF8 IGSF9 IGSF9B IHH IHO1
IK IKBIP IKBKB IKBKB-DT IKBKE IKBKG IKBKGP1 IKZF1 IKZF2 IKZF3 IKZF4 IKZF5 IL10 IL10RA IL10RB IL11 IL11RA IL12A IL12A-AS1 IL12B IL12RB1 IL12RB2 IL13 IL13RA1 IL15
IL15RA IL16 IL17B IL17C IL17D IL17RA IL17RB IL17RC IL17RD IL17RE IL17REL IL18 IL18BP IL18R1 IL18RAP IL19 IL1A IL1B IL1R1 IL1R2 IL1RAP IL1RN IL20RA IL21R IL21R-AS1
IL23A IL27 IL27RA IL2RA IL2RB IL2RG IL3 IL31 IL31RA IL32 IL33R IL34 IL36R IL36RN IL37 IL38 IL3RA IL40 IL4I1 IL4R IL5 IL5RA IL6 IL6-AS1 IL6R
IL6R-AS1 IL6RP1 IL6ST IL6ST-DT IL7 IL7R IL9R IL9RP4 IL9RP5 IL9RP6 ILDR1 ILDR2 ILF2 ILF3 ILF3-DT ILK ILKAP ILRUN ILRUN-AS1 IMMP1L IMMP2L IMMT IMMTP1 IMP3 IMP4
IMPA1 IMPA2 IMPACT IMPDH1 IMPDH1P10 IMPDH2 IMPG1 INA INAFM1 INAFM2 INAVA INCA1 INCENP INF2 ING1 ING2 ING2-DT ING3 ING4 ING5 INGX INHA INHBA INHBB INHBC
INHBE INIP INKA1 INKA2 INKA2-AS1 INMT INO80 INO80B INO80B-WBP1 INO80C INO80D INO80E INPP1 INPP4A INPP4B INPP5A INPP5B INPP5D INPP5E INPP5F INPP5J INPP5K INPPL1 INS-IGF2 INSC
INSIG1 INSIG1-DT INSIG2 INSL3 INSL6 INSM1 INSM2 INSR INSRR INSYN1 INSYN2A INTS1 INTS10 INTS11 INTS12 INTS13 INTS14 INTS15 INTS2 INTS3 INTS4 INTS4P1 INTS4P2 INTS5 INTS6
INTS6-AS1 INTS6L INTS6L-AS1 INTS6P1 INTS7 INTS8 INTS9 INTU INVS IP6K1 IP6K2 IP6K3 IPCEF1 IPMK IPO11 IPO13 IPO4 IPO5 IPO7 IPO8 IPO8P1 IPO9 IPO9-AS1 IPPK IQANK1
IQCB1 IQCC IQCE IQCF4P IQCF5 IQCH IQCH-AS1 IQCK IQCK-AS1 IQCN IQGAP1 IQGAP2 IQGAP2-AS1 IQGAP3 IQSEC1 IQSEC2 IQSEC3 IQSEC3-AS3 IQSEC3P3 IQUB IRAG1 IRAG1-AS1 IRAG2 IRAK1 IRAK1BP1
IRAK2 IRAK3 IRAK4 IREB2 IRF1 IRF2 IRF2-DT IRF2BP1 IRF2BP2 IRF2BPL IRF3 IRF4 IRF5 IRF6 IRF7 IRF8 IRF9 IRGC IRGM IRGQ IRS1 IRS2 IRS4 IRX1 IRX2
IRX3 IRX4 IRX4-DT IRX5 IRX6 ISCA1 ISCA2 ISCU ISG15 ISG20 ISG20L2 ISL1 ISL1-DT ISL2 ISLR ISLR2 ISLR2-AS1 ISM1 ISM2 ISOC1 ISOC2 IST1 ISY1 ISY1-RAB43 ISYNA1
ITCH ITFG1 ITFG2 ITFG2-AS1 ITGA1 ITGA11 ITGA2 ITGA2B ITGA3 ITGA4 ITGA5 ITGA6 ITGA7 ITGA8 ITGA9 ITGA9-AS1 ITGAE ITGAL ITGAM ITGAV ITGAX ITGB1 ITGB1-DT ITGB1BP1 ITGB1BP2
ITGB2 ITGB2-AS1 ITGB3 ITGB3BP ITGB4 ITGB5 ITGB7 ITGB8 ITGB8-AS1 ITGBL1 ITIH1 ITIH2 ITIH3 ITIH4 ITIH4-AS1 ITIH5 ITK ITLN1 ITLN2 ITM2A ITM2B ITM2BP1 ITM2C ITPA ITPK1
ITPK1-AS1 ITPKA ITPKB ITPKB-IT1 ITPKC ITPR1 ITPR1-DT ITPR2 ITPR3 ITPRID1 ITPRID2 ITPRIP ITPRIPL1 ITPRIPL2 ITSN1 ITSN2 IVD IVNS1ABP IWS1 IZUMO1 IZUMO2 IZUMO4 JADE1 JADE2 JADE3
JAG1 JAG2 JAGN1 JAK1 JAK2 JAK3 JAKMIP1 JAKMIP1-DT JAKMIP2 JAKMIP3 JAM2 JAM3 JAML JARID2 JARID2-AS1 JAZF1 JCAD JCADP1 JCHAIN JDP2 JHY JKAMP JMJD1C JMJD1C-AS1 JMJD4
JMJD4P1 JMJD6 JMJD7 JMJD7-PLA2G4B JMJD8 JMY JOSD1 JOSD2 JPH1 JPH2 JPH3 JPH4 JPT1 JPT2 JPX JRK JRKL JSRP1 JTB JTB-DT JUN JUNB JUND JUP KAAG1
KALRN KANK1 KANK1-AS1 KANK2 KANK3 KANK4 KANSL1 KANSL1-AS1 KANSL1L KANSL2 KANSL3 KANTR KARS1 KARS1P2 KASH5 KAT14 KAT2A KAT2B KAT5 KAT6A KAT6B KAT7 KAT8 KATNA1 KATNAL1
KATNAL2 KATNB1 KATNBL1 KATNBL1P1 KATNIP KAZALD1 KAZALD1-DT KAZN KBTBD11 KBTBD11-AS1 KBTBD11-OT1 KBTBD12 KBTBD13 KBTBD2 KBTBD3 KBTBD4 KBTBD6 KBTBD6-DT KBTBD7 KBTBD8 KC6 KC877392.1 KCMF1 KCNA1 KCNA2
KCNA3 KCNA4 KCNA5 KCNA6-AS1 KCNA7 KCNAB1 KCNAB2 KCNAB3 KCNB1 KCNB2 KCNC1 KCNC2 KCNC3 KCNC4 KCNC4-DT KCND1 KCND2 KCND3 KCNE1 KCNE2 KCNE3 KCNE5 KCNF1 KCNG1 KCNG2
KCNG3 KCNG4 KCNH1 KCNH2 KCNH3 KCNH4 KCNH5 KCNH6 KCNH7 KCNH8 KCNIP1 KCNIP1-AS1 KCNIP1-OT1 KCNIP2 KCNIP2-AS1 KCNIP3 KCNIP4 KCNJ10 KCNJ11 KCNJ12 KCNJ14 KCNJ15 KCNJ16 KCNJ2 KCNJ2-AS1
KCNJ3 KCNJ4 KCNJ5 KCNJ5-AS1 KCNJ6 KCNJ8 KCNJ9 KCNK1 KCNK10 KCNK12 KCNK13 KCNK15 KCNK16 KCNK17 KCNK18 KCNK2 KCNK3 KCNK4 KCNK4-CATSPERZ KCNK5 KCNK6 KCNK7 KCNK9 KCNMA1 KCNMA1-AS1
KCNMB1 KCNMB2 KCNMB3 KCNMB4 KCNN1 KCNN2 KCNN3 KCNN4 KCNQ1 KCNQ1DN KCNQ1OT1 KCNQ2 KCNQ3 KCNQ4 KCNQ5 KCNRG KCNS1 KCNS2 KCNS3 KCNT1 KCNT2 KCNU1 KCNV1 KCP KCTD1
KCTD10 KCTD11 KCTD12 KCTD13 KCTD14 KCTD15 KCTD16 KCTD17 KCTD18 KCTD19 KCTD2 KCTD20 KCTD21 KCTD21-AS1 KCTD3 KCTD4 KCTD5 KCTD6 KCTD7 KCTD8 KCTD9 KDELR1 KDELR2 KDELR3 KDF1
KDM1A KDM1B KDM2A KDM2B KDM3A KDM3B KDM4A KDM4B KDM4C KDM4D KDM4E KDM5A KDM5B KDM5C KDM5D KDM6A KDM6B KDM7A KDM7A-DT KDM8 KDR KDSR KDSR-DT KEAP1 KEL
KF456478.1 KGD4 KHDC1 KHDC1-AS1 KHDC1L KHDC3L KHDC4 KHDRBS1 KHDRBS2 KHDRBS3 KHK KHNYN KHSRP KHSRPP1 KIAA0040 KIAA0232 KIAA0319 KIAA0319L KIAA0513 KIAA0586 KIAA0753 KIAA0825 KIAA0930 KIAA1143 KIAA1191
KIAA1191P2 KIAA1210 KIAA1217 KIAA1328 KIAA1549 KIAA1586 KIAA1614 KIAA1671 KIAA1755 KIAA1958 KIAA2013 KIAA2013P1 KICS2 KIDINS220 KIF11 KIF12 KIF13A KIF13B KIF14 KIF15 KIF16B KIF17 KIF18A KIF18B KIF19
KIF1A KIF1B KIF1C KIF20A KIF20B KIF21A KIF21B KIF22 KIF23 KIF23-AS1 KIF25 KIF26A KIF26B KIF26B-AS1 KIF27 KIF2A KIF2C KIF3A KIF3B KIF3C KIF4A KIF4B KIF5A KIF5B KIF5C
KIF6 KIF7 KIF9 KIFAP3 KIFBP KIFC1 KIFC2 KIFC3 KILH KIN KIR2DL1 KIR2DL4 KIR2DP1 KIR3DL3 KIR3DX1 KIRREL1 KIRREL2 KIRREL3 KIRREL3-AS3 KISS1 KISS1R KIT KITLG KIZ KL
KLC1 KLC2 KLC3 KLC4 KLF1 KLF10 KLF11 KLF13 KLF14 KLF15 KLF16 KLF17 KLF2 KLF2-DT KLF2P2 KLF3 KLF4 KLF4P1 KLF5 KLF6 KLF7 KLF8 KLHDC1 KLHDC10 KLHDC2
KLHDC3 KLHDC4 KLHDC7A KLHDC7B KLHDC7B-DT KLHDC8A KLHDC8B KLHDC9 KLHL10 KLHL11 KLHL12 KLHL13 KLHL14 KLHL17 KLHL18 KLHL2 KLHL20 KLHL21 KLHL22 KLHL24 KLHL25 KLHL25P1 KLHL26 KLHL27 KLHL28
KLHL29 KLHL3 KLHL31 KLHL32 KLHL33 KLHL34 KLHL35 KLHL36 KLHL38 KLHL40 KLHL41 KLHL42 KLHL5 KLHL6 KLHL6-AS1 KLHL7 KLHL8 KLHL9 KLK1 KLK10 KLK11 KLK13 KLK14 KLK15 KLK2
KLK3 KLK4 KLK5 KLK7 KLK8 KLKB1 KLLN KLRC1 KLRC2 KLRD1 KLRF1 KLRF2 KLRG1 KLRG2 KLRK1 KLRK1-AS1 KMO KMT2A KMT2B KMT2C KMT2D KMT2E KMT5A KMT5AP2 KMT5AP3
KMT5B KMT5C KNCN KNDC1 KNL1 KNOP1 KNSTRN KNTC1 KPNA1 KPNA2 KPNA2P1 KPNA3 KPNA4 KPNA4P1 KPNA5 KPNA6 KPNB1 KPNB1-DT KPTN KRABD1 KRABD2 KRABD3 KRABD4 KRABD5 KRAS
KRCC1 KREMEN1 KREMEN2 KRI1 KRIT1 KRR1 KRT10 KRT10-AS1 KRT12 KRT13 KRT14 KRT15 KRT17 KRT18 KRT18P12 KRT18P13 KRT18P14 KRT18P15 KRT18P16 KRT18P17 KRT18P18 KRT18P21 KRT18P23 KRT18P24 KRT18P26
KRT18P27 KRT18P28 KRT18P3 KRT18P31 KRT18P32 KRT18P35 KRT18P36 KRT18P37 KRT18P4 KRT18P41 KRT18P42 KRT18P43 KRT18P45 KRT18P48 KRT18P5 KRT18P53 KRT18P54 KRT18P55 KRT18P57 KRT18P58 KRT18P59 KRT18P61 KRT18P63 KRT18P64 KRT18P65
KRT18P7 KRT18P9 KRT19P2 KRT20 KRT223P KRT23 KRT24 KRT32 KRT36 KRT4 KRT42P KRT5 KRT7 KRT71 KRT72 KRT73 KRT73-AS1 KRT77 KRT78 KRT79 KRT8 KRT80 KRT85 KRT87P KRT89P
KRT8P11 KRT8P12 KRT8P15 KRT8P17 KRT8P22 KRT8P32 KRT8P33 KRT8P36 KRT8P43 KRT8P46 KRT8P47 KRT8P50 KRT8P7 KRT8P8 KRT9 KRTAP10-10 KRTAP10-11 KRTAP10-2 KRTAP10-3 KRTAP10-4 KRTAP10-5 KRTAP10-6 KRTAP10-8 KRTAP10-9 KRTAP12-1
KRTAP12-3 KRTAP12-4 KRTAP12-5P KRTAP16-1 KRTAP17-1 KRTAP19-1 KRTAP19-3 KRTAP19-4 KRTAP19-7 KRTAP4-8 KRTAP5-11 KRTAP5-5 KRTAP5-9 KRTAP5-AS1 KRTAP8-1 KRTAP9-1 KRTCAP2 KRTCAP3 KRTDAP KSR1 KSR2 KTI12 KTN1 KTN1-AS1 KU-MEL-3
KXD1 KY KYAT1 KYAT3 KYNU L1CAM L2HGDH L34079.2 L34079.3 L3HYPDH L3MBTL1 L3MBTL2 L3MBTL3 L3MBTL4 L3MBTL4-AS1 LACC1 LACTB LACTB2 LACTB2-AS1 LACTBL1 LAD1 LAG3 LAGE3 LAIR1 LAIR2
LAMA1 LAMA2 LAMA3 LAMA5 LAMB1 LAMB2 LAMB3 LAMC1 LAMC2 LAMC3 LAMP1 LAMP2 LAMP3 LAMP5 LAMP5-AS1 LAMTOR1 LAMTOR2 LAMTOR3 LAMTOR4 LAMTOR5 LAMTOR5-AS1 LANCL1 LANCL2 LANCL3 LAP3
LAPTM4A LAPTM4B LAPTM5 LARGE-AS1 LARGE1 LARGE1-AS1 LARGE2 LARP1 LARP1B LARP1BP1 LARP1BP2 LARP4 LARP4B LARP4B-DT LARP6 LARP7 LARP7P4 LARS1 LARS2 LAS1L LASP1 LAT LAT2 LATS1 LATS2
LAX1 LAYN LBH LBHD1 LBHD2 LBR LBX1 LBX1-AS1 LBX2 LBX2-AS1 LCA5 LCA5L LCAT LCDR LCE1C LCE2D LCE3A LCE3D LCE4A LCIIAR LCK LCLAT1 LCMT1 LCMT1-AS1 LCMT2
LCN10 LCN12 LCN15 LCN2 LCN6 LCN8 LCN9 LCNL1 LCOR LCORL LCP1 LCP2 LCT-AS1 LCTL LDAF1 LDAH LDB1 LDB2 LDB3 LDC1P LDHA LDHAL6A LDHB LDHBP1 LDHC
LDHD LDLR LDLRAD1 LDLRAD3 LDLRAD4 LDLRAD4-AS3 LDLRAP1 LDOC1 LEF1 LEF1-AS1 LEFTY1 LEFTY2 LEKR1 LEMD1 LEMD1-DT LEMD2 LEMD3 LENEP LENG1 LENG8 LENG8-AS1 LENG9 LEO1 LEP LEPR
LEPROT LEPROTL1 LERFS LETM1 LETM1P1 LETM2 LETMD1 LETR1 LFNG LGALS1 LGALS12 LGALS13 LGALS2 LGALS3 LGALS3BP LGALS4 LGALS7 LGALS8 LGALS8-AS1 LGALS9 LGALS9C LGALSL LGI1 LGI2 LGI3
LGI4 LGMN LGR4 LGR4-AS1 LGR5 LGR6 LHB LHCGR LHFPL1 LHFPL2 LHFPL3 LHFPL4 LHFPL5 LHFPL6 LHFPL7 LHPP LHX1 LHX1-DT LHX2 LHX2-AS1 LHX3 LHX4 LHX5 LHX6 LHX8
LHX9 LIAS LIAT1 LIF LIF-AS2 LIFR LIFR-AS1 LIG1 LIG3 LIG4 LILRA1 LILRA2 LILRA4 LILRA5 LILRA6 LILRB1 LILRB2 LILRB3 LILRB4 LILRP2 LIM2 LIMA1 LIMCH1 LIMD1 LIMD2
LIME1 LIMK1 LIMK2 LIMS1 LIMS1-AS1 LIMS2 LIN28B LIN28B-AS1 LIN37 LIN52 LIN54 LIN7A LIN7B LIN7C LIN9 LINC-PINT LINC-ROR LINC00028 LINC00051 LINC00106 LINC00114 LINC00158 LINC00163 LINC00165 LINC00173
LINC00189 LINC00200 LINC00229 LINC00237 LINC00240 LINC00243 LINC00244 LINC00254 LINC00261 LINC00283 LINC00297 LINC00301 LINC00304 LINC00309 LINC00324 LINC00327 LINC00336 LINC00339 LINC00351 LINC00355 LINC00365 LINC00385 LINC00391 LINC00426 LINC00427
LINC00454 LINC00460 LINC00462 LINC00466 LINC00467 LINC00469 LINC00471 LINC00472 LINC00473 LINC00477 LINC00479 LINC00484 LINC00485 LINC00487 LINC00491 LINC00494 LINC00506 LINC00523 LINC00528 LINC00533 LINC00539 LINC00540 LINC00543 LINC00552 LINC00554
LINC00567 LINC00570 LINC00574 LINC00578 LINC00583 LINC00589 LINC00601 LINC00602 LINC00605 LINC00606 LINC00607 LINC00612 LINC00618 LINC00619 LINC00620 LINC00626 LINC00628 LINC00629 LINC00632 LINC00635 LINC00639 LINC00641 LINC00642 LINC00648 LINC00652
LINC00654 LINC00656 LINC00658 LINC00659 LINC00661 LINC00662 LINC00664 LINC00665 LINC00667 LINC00668 LINC00676 LINC00680 LINC00682 LINC00685 LINC00689 LINC00708 LINC00710 LINC00838 LINC00839 LINC00846 LINC00847 LINC00853 LINC00856 LINC00857 LINC00861
LINC00863 LINC00868 LINC00869 LINC00877 LINC00879 LINC00881 LINC00885 LINC00886 LINC00896 LINC00898 LINC00904 LINC00908 LINC00910 LINC00921 LINC00926 LINC00927 LINC00928 LINC00929 LINC00933 LINC00937 LINC00939 LINC00940 LINC00941 LINC00942 LINC00943
LINC00945 LINC00954 LINC00957 LINC00958 LINC00960 LINC00964 LINC00968 LINC00972 LINC00994 LINC00996 LINC01003 LINC01010 LINC01012 LINC01013 LINC01015 LINC01016 LINC01018 LINC01020 LINC01022 LINC01044 LINC01056 LINC01068 LINC01087 LINC01089 LINC01090
LINC01091 LINC01093 LINC01095 LINC01097 LINC01098 LINC01101 LINC01104 LINC01108 LINC01115 LINC01116 LINC01117 LINC01124 LINC01126 LINC01128 LINC01132 LINC01134 LINC01139 LINC01140 LINC01143 LINC01144 LINC01145 LINC01148 LINC01149 LINC01152 LINC01159
LINC01162 LINC01163 LINC01168 LINC01169 LINC01176 LINC01191 LINC01192 LINC01194 LINC01198 LINC01201 LINC01209 LINC01210 LINC01215 LINC01221 LINC01224 LINC01227 LINC01229 LINC01231 LINC01233 LINC01234 LINC01235 LINC01252 LINC01254 LINC01257 LINC01258
LINC01260 LINC01262 LINC01264 LINC01266 LINC01267 LINC01270 LINC01271 LINC01273 LINC01275 LINC01276 LINC01278 LINC01280 LINC01283 LINC01285 LINC01287 LINC01291 LINC01298 LINC01300 LINC01303 LINC01304 LINC01305 LINC01310 LINC01315 LINC01322 LINC01332
LINC01336 LINC01342 LINC01347 LINC01348 LINC01353 LINC01354 LINC01356 LINC01359 LINC01363 LINC01366 LINC01376 LINC01381 LINC01391 LINC01395 LINC01398 LINC01399 LINC01402 LINC01404 LINC01409 LINC01410 LINC01414 LINC01426 LINC01431 LINC01433 LINC01436
LINC01446 LINC01447 LINC01449 LINC01451 LINC01455 LINC01460 LINC01465 LINC01467 LINC01471 LINC01480 LINC01482 LINC01483 LINC01484 LINC01485 LINC01487 LINC01501 LINC01502 LINC01503 LINC01504 LINC01506 LINC01508 LINC01511 LINC01518 LINC01523 LINC01524
LINC01531 LINC01535 LINC01537 LINC01547 LINC01550 LINC01551 LINC01554 LINC01558 LINC01562 LINC01565 LINC01569 LINC01572 LINC01574 LINC01582 LINC01584 LINC01585 LINC01586 LINC01600 LINC01605 LINC01606 LINC01607 LINC01619 LINC01623 LINC01625 LINC01629
LINC01635 LINC01637 LINC01639 LINC01647 LINC01656 LINC01657 LINC01664 LINC01665 LINC01668 LINC01679 LINC01682 LINC01684 LINC01686 LINC01690 LINC01692 LINC01703 LINC01711 LINC01726 LINC01730 LINC01732 LINC01736 LINC01738 LINC01742 LINC01750 LINC01757
